Infiltrated mononuclear cell, Kidney
Homo sapiens, CellMarker 2.0

Cell Ontology: CL:0000860
Papers: Plasma Soluble (Pro)renin Receptor Reflects Renal Damage. PloS one 2016 (PMID 27228084)
Tissue: Kidney
Condition: normal

Marker genes (3):
- CD3: experiment (PMID 27228084)
- CD68 (CD68 molecule): experiment (PMID 27228084)
- Renin receptor: experiment (PMID 27228084)
